chemical compound accumulation: increased (glycerol)
Saccharomyces cerevisiae S288C, Saccharomyces Genome Database phenotype annotations

Parent terms: is a chemical compound accumulation: increased

Genes whose perturbation gives this phenotype (12):
- ILV2 (acetolactate synthase catalytic subunit): overexpression, homozygous diploid, 4-fold increase in levels of glycerol PMID:26990811
- SMI1 (Smi1p): null, classical genetics, glucose (20%), increased intracellular accumulation of glycerol relative to wt during fermentation PMID:34105981
- OCA5 (Oca5p): overexpression, classical genetics, increased production of glycerol relative to the wt control PMID:36758548
- ADK1 (adenylate kinase ADK1): null, classical genetics PMID:18433446
- ZNF1 (DNA-binding domain containing protein): null, classical genetics, glucose (2%) | ethanol (10%), increased intracellular accumulation of glycerol relative to wt in response to treatment with ethano PMID:34105981; null, classical genetics, glucose (20%), increased intracellular accumulation of glycerol relative to wt during fermentation PMID:34105981
- SCH9 (serine/threonine protein kinase SCH9): null, classical genetics PMID:19424415
- FPS1 (Fps1p): reduction of function, classical genetics PMID:26274562; null, classical genetics, 3-fold higher intracellular glycerol concentration than in wt cells at atmospheric pressure (0.1 MPa PMID:37379203
- LHS1 (Hsp70 family chaperone LHS1): null, classical genetics, glucose (20%), increased intracellular accumulation of glycerol relative to wt during fermentation PMID:34105981
- URE2 (glutathione peroxidase): null, classical genetics PMID:34152451
- ADE12 (adenylosuccinate synthase): null, classical genetics, 6.8-fold increase in the levels of glycerol in the null mutant PMID:40331943
- MKT1 (Mkt1p): null, classical genetics, grape juice, significant increase in the accumulation of glycerol in the null mutant relative to the wt control;  PMID:38768686; null, homozygous diploid, grape juice, significant increase in the accumulation of glycerol in the null mutant relative to the wt control;  PMID:38768686
- GPD1 (glycerol-3-phosphate dehydrogenase (NAD(+)) GPD1): overexpression, classical genetics PMID:9234667
